Organism: Mus musculus
Source: MSigDB 2026.2.Mm, BioCarta pathways

Members (20):
Aldoa, B430209F14Rik, Cdh1, Ctsd, Esr1, Gapdh, Greb1, Hspb1, Hspb2, Mbd3, Mta1, Mta3, Pdzk1, Snai1, Snai2, Tuba1a, Tuba1b, Tuba1c, Tuba4a, Tuba8

Gene set: BIOCARTA_MTA3_PATHWAY
Downregulated of MTA-3 in ER-negative Breast Tumors. Approximately 30% of breast carcinomas lack ER expression. Presumably, these breast cancers become estrogen independent through genetic alterations that bypass the requirement for ER-dependent stimulation of cell proliferation. As such estrogen receptor is a key regulator of proliferation and differentiation in mammary epithelia and represents a crucial prognostic indicator and therapeutic target in breast cancer. Mechanistically, estrogen receptor induces changes in gene expression through direct gene activation of a number of genes (cathepsin D, HSP27 (heat shock protein 27,000 kDa, aldolase A, dehydrogenase, alpha-tubulin, and glyceraldehyde-3-phosphat, Pdzk1, Greb ets) and also through the biological functions of target loci. The product of human MTA3 has been identified as an estrogen-dependent component of the Mi-2/NuRD transcriptional corepressor in breast epithelial cells and demonstrate that MTA3 constitutes a key component of an estrogen-dependent pathway regulating growth and differentiation. The absence of estrogen receptor or of MTA3 leads to aberrant expression of the transcriptional repressor Snail, a master regulator of epithelial to mesenchymal transitions. Aberrant Snail expression results in loss of expression of the cell adhesion molecule E-cadherin, an event associated with changes in epithelial architecture and invasive growth. MTA3 is the mechanistic link between estrogen receptor status and invasive growth of breast cancers.
